Disease: proximal renal tubular acidosis
Species: Rattus norvegicus
Database: Rat Genome Database disease ontology annotations
Description: A renal tubular transport disease characterized by an inability of the distal tubule to generate a sufficiently large hydrogen ion gradient between blood and tubular fluid.
Identifier: DOID:0061165
Synonyms: proximal type RTA; renal tubular acidosis II; type II renal tubular acidosis
Parent terms: is a renal tubular acidosis
Child terms with annotated genes: autosomal recessive proximal renal tubular acidosis (2); proximal renal tubular acidosis-ocular anomaly syndrome (1)
Evidence codes: ISO sequence orthology; ISS sequence or structural similarity

Genes annotated directly (3):
- Fbn1 (fibrillin 1): ISO from ClinVar PMID:25741868
- Slc4a4 (solute carrier family 4 member 4): ISS from MouseDO
- Kcnj10 (potassium inwardly-rectifying channel, subfamily J, member 10): ISO from ClinVar PMID:24378235

Further genes annotated to more specific terms (1):
Slc44a4
